GO term: canonical Wnt signaling pathway
Species: Homo sapiens
Database: Gene Ontology annotations
Description: A type of Wnt signaling pathway in which Wnt binding to its receptor on the surface of a target cell results in the by propagation of the molecular signals via beta-catenin, and end with a change in transcription of target genes. In this pathway, the activated receptor signals via downstream effectors that result in the inhibition of beta-catenin phosphorylation, thereby preventing degradation of beta-catenin. Stabilized beta-catenin can then accumulate and travel to the nucleus to trigger changes in transcription of target genes.
Identifier: GO:0060070
Synonyms: canonical Wnt receptor signaling pathway; canonical Wnt-activated signaling pathway; Wnt receptor signaling pathway through beta-catenin; Wnt receptor signaling pathway via beta-catenin; Wnt receptor signalling pathway through beta-catenin
Parent terms: is a Wnt signaling pathway
Child terms with annotated genes: beta-catenin destruction complex disassembly (1)
Aspect: biological process
Evidence codes: IBA biological aspect of ancestor; IC inferred by curator; IDA direct assay; IEA electronic annotation; IGI genetic interaction; IMP mutant phenotype; ISS sequence or structural similarity; NAS non-traceable author statement; TAS traceable author statement

Genes annotated directly (54):
- ADGRA2 (adhesion G protein-coupled receptor A2): involved in, IDA PMID:30026314; IEA
- AXIN2 (axin 2): involved in, IMP (part of positive regulation of epithelial to mesenchymal transition) PMID:17072303; IMP PMID:20300119
- BCL9 (BCL9 transcription coactivator): involved in, IEA; IBA
- BCL9L (BCL9 like): involved in, IEA; IBA
- CAV1 (caveolin 1): involved in, IDA PMID:16890161
- CSNK1E (casein kinase 1 epsilon): involved in, IGI with DVL1 PMID:12556519; IGI with DVL1, FRAT1 PMID:12556519; IGI with FRAT1 PMID:12556519; IDA PMID:14722104; 1 more
- CTNNB1 (catenin beta 1): involved in, IDA PMID:10644691; IDA PMID:11751639; IMP (part of negative regulation of apoptotic process) PMID:12154096; IDA PMID:12937339; 11 more
- CTNNBIP1 (catenin beta interacting protein 1): involved in, IDA PMID:12408825
- DIXDC1 (DIX domain containing 1): involved in, IDA PMID:21189423; IBA; IEA
- DVL1 (dishevelled segment polarity protein 1): involved in, IDA PMID:11113207; IDA PMID:12556519; IGI with CSNK1E, FRAT1 PMID:12556519; IDA PMID:14747478; 5 more
- DVL1P1 (dishevelled segment polarity protein 1 pseudogene 1): involved in, IBA; IEA
- DVL2 (dishevelled segment polarity protein 2): involved in, IDA PMID:17593335; IDA (part of regulation of cell population proliferation) PMID:18787224; IMP PMID:20137080; TAS PMID:25424568; 2 more
- DVL3 (dishevelled segment polarity protein 3): involved in, IDA PMID:10644691; IDA PMID:17593335; IGI with UniProtKB:Q61062 PMID:18093802; IMP PMID:20137080; 3 more
- EP300 (EP300 lysine acetyltransferase): involved in, IDA PMID:12408825
- FRAT1 (FRAT regulator of Wnt signaling pathway 1): involved in, IDA PMID:10428961; IGI with DVL1, CSNK1E PMID:12556519
- FZD1 (frizzled class receptor 1): involved in, IDA PMID:10557084; IGI with UniProtKB:P27467 PMID:11433302; IDA PMID:14739301; IMP (part of positive regulation of osteoblast differentiation) PMID:20039315; 5 more
- FZD10 (frizzled class receptor 10): involved in, IDA PMID:28733458; IBA
- FZD2 (frizzled class receptor 2): involved in, IDA PMID:18215320; IDA PMID:18929644; IDA PMID:20802536; IDA PMID:28733458; 2 more
- FZD3 (frizzled class receptor 3): involved in, IDA PMID:20802536; IBA
- FZD4 (frizzled class receptor 4): involved in, IDA PMID:14688793; IDA PMID:20802536; TAS PMID:25424568; IDA PMID:28733458; 1 more
- FZD5 (frizzled class receptor 5): involved in, IDA PMID:11029007; IDA PMID:12121999; IDA PMID:12857724; IDA PMID:15459103; 6 more
- FZD7 (frizzled class receptor 7): involved in, IDA PMID:18215320; IMP PMID:18313787; IMP PMID:19773752; IDA PMID:20802536; 3 more
- FZD8 (frizzled class receptor 8): involved in, IMP PMID:22138402; IDA PMID:28733458; IBA; IEA
- GATA3 (GATA binding protein 3): involved in, ISS; IEA
- GSK3B (glycogen synthase kinase 3 beta): involved in, IDA PMID:10428961; IDA PMID:16890161; TAS
- LEF1 (lymphoid enhancer binding factor 1): involved in, IDA PMID:10644691; IDA PMID:11751639; IDA PMID:12408825; IBA
- LRP5 (LDL receptor related protein 5): involved in, IDA PMID:11029007; IGI with UniProtKB:P04426 PMID:11336703; IDA PMID:12121999; IDA PMID:12857724; 7 more
- LRP6 (LDL receptor related protein 6): acts upstream of or within, IDA PMID:16263759; IDA PMID:16543246 | involved in, IMP (part of neural crest formation; part of neural crest cell differentiation) PMID:11029007; IDA PMID:11448771; IDA PMID:11742004; IDA PMID:12121999; 15 more
- LRRK2 (leucine rich repeat kinase 2): involved in, TAS PMID:24115276
- NR4A2 (nuclear receptor subfamily 4 group A member 2): involved in, TAS PMID:24115276
- PYGO1 (pygopus family PHD finger 1): involved in, IBA; IEA
- RAB5A (RAB5A, member RAS oncogene family): involved in, IDA PMID:16890161
- RARG (retinoic acid receptor gamma): involved in, TAS PMID:18484682
- RYK (receptor like tyrosine kinase): involved in, NAS PMID:20004982
- SFRP1 (secreted frizzled related protein 1): involved in, IDA PMID:18787224; IBA
- SFRP2 (secreted frizzled related protein 2): involved in, ISS (has input WNT3A); IBA; IEA
- SIAH1 (siah E3 ubiquitin protein ligase 1): involved in, IMP PMID:28546513; IMP PMID:32430360; IEA
- SIAH2 (siah E3 ubiquitin protein ligase 2): involved in, IMP PMID:28546513; IEA
- SNAI1 (snail family transcriptional repressor 1): involved in, IMP (part of positive regulation of epithelial to mesenchymal transition) PMID:17072303
- TCF7L2 (transcription factor 7 like 2): involved in, IDA PMID:12408825; IMP (part of positive regulation of epithelial to mesenchymal transition) PMID:17072303; IDA PMID:19443654; IC PMID:9065401; 1 more
- WNT1 (Wnt family member 1): involved in, IDA PMID:10644691; IMP (part of negative regulation of apoptotic process) PMID:12154096; IMP PMID:19756656; IMP PMID:19778454; 6 more
- WNT10A (Wnt family member 10A): involved in, IDA PMID:28733458; IBA
- WNT10B (Wnt family member 10B): involved in, IDA PMID:17761539; IBA
- WNT2 (Wnt family member 2): involved in, IDA PMID:10347172; IDA PMID:10557084; IMP PMID:17948129; IDA (occurs in dopaminergic neuron; part of midbrain dopaminergic neuron differentiation) PMID:20018874; 2 more
- WNT2B (Wnt family member 2B): involved in, IDA PMID:11741304; IMP PMID:15135146; IBA
- WNT3 (Wnt family member 3): involved in, IDA PMID:10557084; IDA PMID:15588944; IDA PMID:18044981; IMP (part of positive regulation of osteoblast differentiation) PMID:20039315; 6 more
- WNT3A (Wnt family member 3A): involved in, IDA PMID:16890161; IDA PMID:18941195; IDA PMID:19101069; IDA (part of heart development) PMID:19736317; 10 more
- WNT4 (Wnt family member 4): involved in, IDA PMID:15317892; IDA PMID:16959810; IDA PMID:18182450; IBA
- WNT7A (Wnt family member 7A): involved in, IDA PMID:12857724; IDA (part of wound healing, spreading of epidermal cells; occurs in corneal epithelial cell; positively regulates positive regulation of epithelial cell proliferation involved in wound healing; occurs in corneal epithelial cell) PMID:15802269; IDA PMID:16805831; IDA PMID:18986540; 3 more
- WNT7B (Wnt family member 7B): involved in, IDA PMID:28733458; ISS; IBA
- WNT8A (Wnt family member 8A): involved in, NAS PMID:11408932; IDA PMID:28733458; ISS; ISS (part of neural crest cell fate commitment); 2 more
- WNT8B (Wnt family member 8B): involved in, IDA PMID:28733458; IBA
- WNT9A (Wnt family member 9A): involved in, IDA PMID:28733458; IBA; IEA
- WNT9B (Wnt family member 9B): involved in, IDA PMID:28733458; IBA; IEA

Genes annotated directly: involved in, IBA (14):
- FRZB (frizzled related protein)
- FZD6 (frizzled class receptor 6)
- FZD9 (frizzled class receptor 9)
- JUP (junction plakoglobin)
- PYGO2 (pygopus family PHD finger 2)
- SFRP4 (secreted frizzled related protein 4)
- SFRP5 (secreted frizzled related protein 5)
- TCF7 (transcription factor 7)
- TCF7L1 (transcription factor 7 like 1)
- WNT11 (Wnt family member 11)
- WNT16 (Wnt family member 16)
- WNT5A (Wnt family member 5A)
- WNT5B (Wnt family member 5B)
- WNT6 (Wnt family member 6)

Genes annotated directly: involved in, IEA (7):
EDNRB, KLF4, EDN1, RECK, FOXD1, EDNRA, DISC1

Complexes and other annotated entities (2):
- beta1-catenin - LEF1 complex: involved in, IDA PMID:11751639
- Nuclear export complex FRAT1-GSK3B: involved in, IDA PMID:10428961

Further genes annotated to more specific terms (1):
SMAD7
